Gene list: PMC6547541-13059 2019 1713 MOESM2 ESM.xlsx-PageRank DN-Unnamed 49
Species: Homo sapiens
Database: Enrichr library Rummagene signatures
Study: PMC6547541
Set type: gene sets mined from supplementary tables of open-access papers
Resource: https://rummagene.com/

Labelled down (104):
- ERCC3 (ERCC excision repair 3, TFIIH core complex helicase subunit)
- ERF (ETS2 repressor factor)
- HES6 (hes family bHLH transcription factor 6)
- HIF1A (hypoxia inducible factor 1 subunit alpha)
- ILK (integrin linked kinase)
- IRAK1 (interleukin 1 receptor associated kinase 1)
- JUN (Jun proto-oncogene, AP-1 transcription factor subunit)
- KDM2A (lysine demethylase 2A)
- LEFTY1 (left-right determination factor 1)
- LMNA (lamin A/C)
- LSM14A (LSM14A mRNA processing body assembly factor)
- LTF (lactotransferrin)
- MAML1 (mastermind like transcriptional coactivator 1)
- MAP3K5 (mitogen-activated protein kinase kinase kinase 5)
- MAVS (mitochondrial antiviral signaling protein)
- MECP2 (methyl-CpG binding protein 2)
- MED1 (mediator complex subunit 1)
- MICAL2 (microtubule associated monooxygenase, calponin and LIM domain containing 2)
- MNT (MAX network transcriptional repressor)
- MNX1 (motor neuron and pancreas homeobox 1)
- MTA2 (metastasis associated 1 family member 2)
- NCOA2 (nuclear receptor coactivator 2)
- NFE2L3 (NFE2 like bZIP transcription factor 3)
- NFIA (nuclear factor I A)
- NFYC (nuclear transcription factor Y subunit gamma)
- NME1-NME2 (NME1-NME2 readthrough)
- NME2 (NME/NM23 nucleoside diphosphate kinase 2)
- NME2P1 (NME2 pseudogene 1)
- NPAS2 (neuronal PAS domain protein 2)
- NR2F6 (nuclear receptor subfamily 2 group F member 6)
- NR5A2 (nuclear receptor subfamily 5 group A member 2)
- NSD3 (nuclear receptor binding SET domain protein 3)
- OVOL1 (ovo like transcriptional repressor 1)
- P2RY1 (purinergic receptor P2Y1)
- PARP10 (poly(ADP-ribose) polymerase family member 10)
- PDPK1 (3-phosphoinositide dependent protein kinase 1)
- PDPK2P (3-phosphoinositide dependent protein kinase 2, pseudogene)
- PIM1 (Pim-1 proto-oncogene, serine/threonine kinase)
- PINK1 (PTEN induced kinase 1)
- PIR (pirin)
- POLD1 (DNA polymerase delta 1, catalytic subunit)
- POLDIP3 (DNA polymerase delta interacting protein 3)
- POLR2H (RNA polymerase II, I and III subunit H)
- PPRC1 (PPARG related coactivator 1)
- PRDM16 (PR/SET domain 16)
- PRKD2 (protein kinase D2)
- PRKDC (protein kinase, DNA-activated, catalytic subunit)
- PROX1 (prospero homeobox 1)
- PSMB10 (proteasome 20S subunit beta 10)
- PTK2B (protein tyrosine kinase 2 beta)
- PTPA (protein phosphatase 2 phosphatase activator)
- PTPN22 (protein tyrosine phosphatase non-receptor type 22)
- RAF1 (Raf-1 proto-oncogene, serine/threonine kinase)
- RBM14 (RNA binding motif protein 14)
- RBM14-RBM4 (RBM14-RBM4 readthrough)
- RBPJ (recombination signal binding protein for immunoglobulin kappa J region)
- REL (REL proto-oncogene, NF-kB subunit)
- RGS2 (regulator of G protein signaling 2)
- RHOG (ras homolog family member G)
- RNF40 (ring finger protein 40)
- RPL7 (ribosomal protein L7)
- RPS2 (ribosomal protein S2)
- RUVBL2 (RuvB like AAA ATPase 2)
- SATB1 (SATB homeobox 1)
- SETD7 (SET domain containing 7, histone lysine methyltransferase)
- SFPQ (splicing factor proline and glutamine rich)
- SIRT6 (sirtuin 6)
- SIRT7 (sirtuin 7)
- SIX3 (SIX homeobox 3)
- SLC9A1 (solute carrier family 9 member A1)
- SMAD1 (SMAD family member 1)
- SMAD6 (SMAD family member 6)
- SMARCD1 (SWI/SNF related BAF chromatin remodeling complex subunit D1)
- SMO (smoothened, frizzled class receptor)
- SMYD3 (SET and MYND domain containing 3)
- SOX8 (SRY-box transcription factor 8)
- SRPK1 (SRSF protein kinase 1)
- SSB (small RNA binding exonuclease protection factor La)
- STAT1 (signal transducer and activator of transcription 1)
- TAF11 (TATA-box binding protein associated factor 11)
- TAF6 (TATA-box binding protein associated factor 6)
- TAF8 (TATA-box binding protein associated factor 8)
- TARBP2 (TARBP2 subunit of RISC loading complex)
- TCF3 (transcription factor 3)
- TET2 (tet methylcytosine dioxygenase 2)
- THRAP3 (thyroid hormone receptor associated protein 3)
- TNFRSF1B (TNF receptor superfamily member 1B)
- TNIP2 (TNFAIP3 interacting protein 2)
- TOP1 (DNA topoisomerase I)
- TRADD (TNFRSF1A associated via death domain)
- TRIM11 (tripartite motif containing 11)
- TRIM24 (tripartite motif containing 24)
- TRIM38 (tripartite motif containing 38)
- TRIM62 (tripartite motif containing 62)
- U2AF2 (U2 small nuclear RNA auxiliary factor 2)
- USP21 (ubiquitin specific peptidase 21)
- YAP1 (Yes1 associated transcriptional regulator)
- ZFHX3 (zinc finger homeobox 3)
- ZFP36 (ZFP36 zinc finger CCCH-type)
- ZNF205 (zinc finger protein 205)
- ZNF219 (zinc finger protein 219)
- ZNF592 (zinc finger protein 592)
- ZNF655 (zinc finger protein 655)
- ZNF664 (zinc finger protein 664)
